Hylopetes alboniger: curated Gene Ontology annotations
Source: UniProt-GOA
Evidence codes: ISS sequence or structural similarity

mitochondrial inner membrane (cellular component, GO:0005743)
- MT-CYB (Cytochrome b): located in, ISS
